# optic atrophy 2

Organism: Rattus norvegicus
Source: Rat Genome Database disease ontology annotations
Evidence codes: ISO sequence orthology

An optic atrophy that has material basis in variation in a region on chromosome Xp11.4-p11.21.

Genes annotated directly (1):
- Wdr45 (WD repeat domain 45): ISO from ClinVar

Identifier: DOID:0111443
Synonyms: OPA2; optic atrophy, non-Leber type, with early onset; X-linked optic atrophy; X-linked optic atrophy 2
Parent terms: is a X-linked monogenic disease; is a Hereditary Optic Atrophies
